Factor: MED13 (mediator complex subunit 13)
Species: Homo sapiens
Database: ChIP-Atlas target genes
Method: ChIP-seq peaks within 5 kb of the transcription start site, averaged over public experiments; at most 1,000 genes are listed

Genes ranked by mean peak score (1000):
NPAS4, XKR7, IQSEC3, INSM2, LIN28A, NKX1-1, FAM24A, HTR5A, KCNH7, CELSR3, MTRNR2L2, MSH3, DHFR, GLRA1, MTRNR2L1, RAB37, L1CAM, CPLX2, EPHA10, CHGB, MTRNR2L8, BARHL1, SNAP25, SMIM17, UGT2B10,
SCRT1, DLGAP3, DUX4, FRG2C, RTBDN, SST, MAPK8IP2, RANBP3, HPCA, NTSR2, H4C12, HES3, SIGLEC10, CCDC92B, LHFPL5, VGF, GDAP1L1, SNTB1, APOB, SRRM3, TMEM107, FRG2, PCNA, ID1, CYB5R4,
SLC39A3, ANK1, H4C11, H4C3, H1-6, LYZ, SLC12A5, UNC80, KCNK12, STMN3, RTEL1, OGDHL, MMP24, H2BC5, H1-4, H4C15, H4C14, SLC7A6OS, PRMT7, SCRT2, GCFC2, IRF2BP2, ALB, NRL, TNNI2,
NPPB, WDR74, PTPRN, MBL2, MLLT6, AHSG, H1-2, CHRNB2, STX16, MYT1, HS3ST2, ETV4, DNAJC6, CCL20, A2M, LEMD3, H3C3, H2BC3, ABCC6, TMEM169, PECR, USP30, DHDDS, PAH, TOMM40L,
APOA2, SLC38A2, HNMT, POLDIP3, ACSL3, TMEM212, SCGN, DCAF11, HAAO, DHRS2, PLEKHM3, NR0B2, HDAC2, SIRT4, DUS1L, DCP1A, CX3CL1, KLF11, FN1, DDX1, H2BC21, H2AC21, H2AC20, PDE4C, SH3YL1,
ACP1, SVOP, H2BC8, H2AC8, TMEM242, RHOB, SELENOP, PTPRS, PRMT5, KANSL3, FER1L5, UGDH, PSMF1, ODC1, PGBD5, METTL9, HEMK2, WTAP, SOD2, CDIP1, PDE1C, TF, AFP, RNF130, SEPTIN9,
SERPINA1, PCK2, CHRM4, SMARCD2, RBM28, LRRC59, MRPL44, H3C10, H2BC14, H2AC14, SEZ6, TOB1, ARL6IP1, H3C12, H2BC17, H2AC17, PEX3, H4C2, H3C2, H2AC4, ADAT2, RFC1, NFE2L2, GTF3C3, CCNL1,
RESP18, NEUROD1, PMVK, KDM3A, HMGA1, FGA, CHGA, TATDN3, NSL1, NKD1, NDUFS7, NDUFAF5, ESF1, ATP7B, ALG11, MRPL40, HIRA, FTL, SNX5, MGME1, CNOT3, GRM1, ZFYVE27, TMEM179, SPATA25,
NEURL2, CTSA, COPS7B, TIGD1, EIF4E2, INTS12, GSTCD, LRMDA, SEC23A, STAT1, MLXIPL, HHATL, FUS, SCFD1, PIK3R3, FGL1, TMEM181, KCNH6, CDK5RAP1, DTD2, ANKRD36C, STX18, USPL1, HMGB1, CDK5R2,
NME1-NME2, NME1, KATNA1, SEZ6L2, NFKBIA, ASPHD1, AP3B2, ZNF341, TM9SF1, PTPN6, MED23, C12orf57, PRDX1, FAM227B, DTWD1, ZNFX1, HSPE1-MOB4, HSPE1, HSPD1, KANK1, H2BC13, H2AC13, GRM2, GTF2H2C, CCN2,
CPPED1, NFAT5, MARCHF4, FABP1, H3C15, H3C14, H2AC19, H2AC18, FOXQ1, GRIA2, FN3K, TRIB1, SLC44A1, TOB2, ITIH2, ATIC, ZNF473, VRK3, NUF2, GPR6, UBE2Q1, ST8SIA3, RNASEH1, IPO4, DRG2,
MPHOSPH10, MCEE, KCNH4, EPM2A, MTF2, ETFB, HEATR5A, ARSB, E2F3, GTF2H2, PTP4A2, NOL7, LOC112694756, TANK, SRSF2, MFSD11, H3C4, H2BC7, H2AC7, SCAMP5, RABGGTA, NSFL1C, FST, CP, CEMIP,
SAR1B, PTP4A1, LTV1, HMGCS1, SLBP, RBP4, TOMM5, RHBG, RAD54L2, MRPS23, H3-3B, GDF15, TINF2, RPS7, PMS2, NDUFS3, KBTBD4, AIMP2, POLE4, NUDT4, ZBTB4, TRIM44, SLC35G6, POLR2A, HECTD1,
DPY19L4, AP3S2, AIP, GADD45A, GPR171, USP14, PRKDC, MCM4, SCAND1, DRAP1, C11orf68, MOB4, LGR5, ANKRD36, ANAPC11, ALYREF, POLR2C, COMMD1, CCT4, JPH4, HSPA5, H2BC4, H2AC6, AGMAT, NPDC1,
E2F6, CABP7, SQSTM1, C14orf93, TTI1, SNAP47, RPRD1B, PHF3, JMJD4, CSTF1, AURKA, DUSP9, TGFBR2, NDUFAF1, CTNNB1, WDR36, TCAF1, JAML, VRK2, TRIM67, KNOP1, IQCK, SYP, FGFR4, RPLP1,
FGG, ZC3H6, MRPL3, FAAH, PET117, KAT14, DCAF10, H4C4, WDFY1, HDAC4, DCDC2, HAPSTR1, TTI2, SNRPB, C17orf75, CCDC88A, UBE2D3, MTCL3, HNRNPH1, OPRM1, CDC16, ROCK2, BHLHE40, AGT, HEXB,
GTF2H2C_2, DIABLO, PDHB, GID8, DIDO1, WASHC2C, PHF1, ITGAE, SLX9, BCKDK, XKR9, LACTB2, ID2, EIF2D, MFF, EDC4, CFDP1, BICDL1, VPS29, RAD9B, MAN2C1, SLC39A4, EFNA1, AURKAIP1, NBPF1,
PRMT8, PGC, DKK1, MDP1, CHMP4A, RRP1B, NR1H4, HSP90AA1, HSF2BP, TBL1X, MIS18BP1, FANCL, VWC2L, PKP4, ELAVL3, CCDC148, SPTSSA, PCIF1, RBL1, DLC1, XYLB, SLC2A14, SP5, MED31, FOXJ3,
C17orf100, SPOP, C3, IFT56, GLUL, THBS1, NXF1, UGT2A3, TDRKH, SAYSD1, DLL3, TRDMT1, SLC25A10, NR1H3, ACP2, RPL31, EIF4A3, UCKL1, TTLL4, TEX14, SRP54, RAD51C, MRPL39, TMEM230, SRSF7,
SLC25A13, RSPH3, NRSN1, CALM1, THADA, SEC13, DCLRE1C, CRH, ZPBP2, SRSF6, SRSF1, LACC1, IKZF3, CCDC122, PAQR4, KREMEN2, TRIM24, PSMD3, BPIFB2, RMND1, LATS1, GALK2, DCPH1, ZNF843, TACO1,
HNRNPA2B1, H1-0, GCAT, CBX3, ZKSCAN2, TXNIP, NDUFA12, GOT2, CPSF1, GCLC, FAM53C, CDC25C, PGRMC2, MITD1, HBQ1, HBA1, SLC7A5, POU4F3, POLR3E, POLR2J3, TRA2B, RUVBL1, MRPS18C, MIA2, MAZ,
HELQ, EEFSEC, ZNF219, TSPAN10, TSEN15, NSUN5, NPLOC4, DDX19A, ZNF451, GPR78, F2, BRMS1L, RNF103-CHMP3, RMND5A, RANBP2, UTP3, FZD5, CDCA7, AGPS, PHLDA1, CERS6, SLC45A4, SF3A3, LUC7L, ENO1,
CACYBP, APOC3, ZGPAT, IL1R1, FGB, DBI, C2orf76, ARFRP1, STAT3, SGCE, PEG10, CCDC83, MTIF2, RPL10A, H4C5, TMEM106B, GDI2, UBB, FAM177A1, SEC14L1, PYGB, KRR1, BCL2L1, SRPK1, AATF,
TRAPPC6B, DYNLT2, PNN, OSBPL8, NFKBIZ, ITGB1, ERMARD, CNTRL, C5, OPA1, IST1, UGT2B7, EFCAB13, DHX8, DHX40, CPNE4, ANO10, ABHD5, NQO1, KPNA2, EIF2B3, ZNF23, ZC3H7A, TOP3B, TOMM34,
DNMT3A, USP37, RUSF1, RBM12, PLIN2, IRF9, CPNE1, CNOT9, SURF6, SPAG4, SARAF, PIGF, FBXO31, DR1, CRIPT, SLC25A3, TRIB3, SNRNP70, PCSK9, MAT2A, ATRN, MTG1, IFT38, C16orf90, BMS1,
ARID1A, WFDC3, TRIP4, PSMD7, KHK, DNTTIP1, NHLRC1, NAGK, CITED2, RPS15A, RPL37, OPRL1, MARCHF7, LKAAEAR1, DMAP1, DIAPH1, IPMK, GLS2, CST3, CISD1, ZNF76, N4BP2, LDHA, KIF16B, EXOC2,
EAPP, CALM2, C14orf119, ACIN1, SLC33A1, NFU1, NCOA3, MRPS15, MRPL58, TMEM238, RPL28, PMS1, ORMDL1, FAM162A, MIX23, SUPT3H, MGST2, HPN, SLC35A3, SLC24A1, SLC16A3, INTS14, INHBE, TRMT61B, TBC1D13,
PUM2, NDUFAB1, SLX4IP, MKKS, GATAD2A, DNA2, ZFAND2A, TSN, STK25, GINS2, TMEM101, SLC30A6, BNIP3, TTC21B, TSEN54, DHRS4L2, CASKIN2, RBSN, RABGEF1, NFATC3, MRPL53, MNAT1, KNL1, ZNF165, SGK2,
EIF4G2, SLC7A14, POR, NUP54, AARS2, NCBP3, HSP90B1, FBXO22, EEF1A1, CDK5RAP3, MRPL21, IGHMBP2, DDX56, ZNF337, UCHL5, RO60, NME3, MRPS34, EME2, ASB2, AGK, ACAD9, PCDH8, COL23A1, CCNC,
ANGPTL8, UBR2, PIM1, IMPDH2, GOPC, FAN1, EIF4A2, TMEM14B, TEX46, PMPCA, OXA1L, KDM1A, ENTR1, COX20, ANKRD40, NOL10, MTHFD2, H4C8, ERLEC1, ASB3, AAR2, WDR35, SECISBP2, RRP15, C6orf136,
IKZF5, FBXL16, CNPY3, ACADSB, SERPINA12, RMI2, WBP1, RPS3A, INO80B, EBAG9, DNAJB1, CC2D1A, BRME1, ALDH3A2, RPS6KA3, PREPL, DNAJC10, CAMKMT, ZAR1L, SH3D19, BRCA2, UBAP2, SMG8, RHBDD1, IRS1,
C1GALT1, NRSN2, NANP, LTB4R, HEXA, HES1, FRA10AC1, CIDEB, KMT2D, CFAP65, ZMYND8, SUGP2, RAB11FIP4, ARMC6, YARS1, S100PBP, RAD9A, PPP4R3B, MDM2, FOXN2, ZNF292, TPH2, PAFAH2, FUCA2, EIF2S2,
AKAP1, AKAIN1, ZNF248, ZFP36L2, SEC24A, MAVS, BBS1, SLC25A21, NOB1, LRP6, G2E3, FAM133B, ZSWIM7, WASHC5, TTC19, NSMCE2, ARHGEF12, TEX10, NGEF, NFYC, MYC, BCL7B, SEC62, MCM6, ITPRID2,
H1-10, FITM2, ADI1, TTC23L, SRSF11, NABP1, MMAA, IPO13, HAUS4, FBXW2, ACYP2, TM9SF4, SUPT7L, SLC4A1AP, NADK2, EXOSC6, SAAL1, PRKAR1B, NUP62, MSMO1, IL4I1, DNAH14, ATF5, SRSF5, SLC13A3,
KCTD13, TUBB4B, THUMPD3, PDF, COMMD4, USP36, SF3B6, FAM228B, DPP9, COBLL1, UBC, STEAP1, SMC3, SF3B5, EEA1, DHX9, CLTC, TRIM33, RRBP1, MRPS35, FDXR, CPQ, COQ9, COCH, CIAPIN1,
ASCC1, ANAPC16, TRPC4AP, SNX17, OGT, SLC71A1, KAT6A, EIF2B4, COPS4, ASCC3, ZNF721, TMEM41A, TMEM198, SPATC1L, PRM2, PRM1, PIGG, IARS1, FANCA, CHPF, ARL14EP, XPO5, TMA16, TCF12, SERPINA11,
POLH, NUDT15, NHEJ1, MRPS2, HEXIM2, PIERCE1, BAIAP2, REXO4, PPIL3, NME6, NIF3L1, MRPS5, H2BC6, DDX19B, ATP1B1, ALG1, ADAMTS13, AARS1, SHLD2, RBM34, PIKFYVE, PDIA3, GLUD1, DUS2, DDX28,
ABCF1, TRIM47, RPTOR, POLR2J, KRT8, ESYT3, CENPA, CCAR2, C8orf58, C6orf89, UNC50, STC2, PAQR7, MSH5, LMNA, FNIP2, ERRFI1, ERBB3, DPY30, COA5, CLIC1, ALDOA, UTP11, SREBF2, RBBP6,
POLR1B, PARG, NUP50, IPO7, GNPDA2, CWC25, CHEK1, CDC73, XRCC5, NOP58, H2BC15, H2AC15, COPS8, AGGF1, ZBTB7B, XPC, UBOX5, TGFBR3, TBL3, TBCB, POLR2I, OVOL3, LSM3, FASTKD5, DDX5,
DARS1, ZNF296, VARS2, UGP2, PRKRA, PJVK, PDE6D, MRS2, GUCD1, GEMIN7, C6orf62, NUP107, MIPOL1, MCM3, GSTA4, DOCK6, SNRPD3, RGS3, XRN2, TTC31, TMX4, PSME3, MEMO1, TTC4, TMEM268
